# MAP kinase kinase kinase activity (GO:0004709)

Organism: Caenorhabditis elegans
Source: WormEnrichr library GO Molecular Function GeneRIF
Set type: genes linked to the term through PubMed papers that mention both

Genes (26):
bli-3, cpb-3, daf-16, dlk-1, elt-2, fsn-1, gar-3, gld-1, hif-1, hsp-60, ire-1, ksr-1, lin-45, lit-1, memo-1, ndk-1, pek-1, pmk-1, pmk-3, rpm-1, skn-1, sqrd-1, ssup-72, vig-1, wrm-1,
xbp-1
